# Highly expressed in iPSC bone marrow

Organism: Homo sapiens
Source: miEAA, Cellular miRNAome Highly expressed mature

microRNAs (13):
hsa-miR-10a-5p hsa-miR-148a-3p hsa-miR-191-5p hsa-miR-21-5p hsa-miR-22-3p hsa-miR-26a-5p hsa-miR-302a-3p hsa-miR-302a-5p hsa-miR-302b-3p hsa-miR-302d-3p hsa-miR-92a-3p hsa-miR-92b-3p hsa-miR-99b-5p
